microRNA set: Highly expressed in CD8 lymphocyte
Species: Mus musculus
Database: miEAA, Cellular miRNAome Highly expressed mature

microRNAs (11):
mmu-miR-181a-5p, mmu-miR-21a-5p, mmu-miR-142a-5p, mmu-miR-146b-5p, mmu-miR-16-5p, mmu-miR-150-5p, mmu-let-7g-5p, mmu-miR-92a-3p, mmu-let-7c-5p, mmu-miR-26a-5p, mmu-let-7f-5p
